# TG(20:3(5Z,8Z,11Z)/18:3(9Z,12Z,15Z)/22:2(13Z,16Z))

Organism: Homo sapiens
Source: Harmonizome dataset HMDB Metabolites of Enzymes
Set type: metabolite
Association: protein-metabolite associations by manual literature curation
Measurement: association by literature curation

Genes (34):
CETP, CPT1A, CPT1B, CD36, MOGAT1, PNLIP, SLC27A1, LPL, APOC3, PNPLA3, MOGAT2, APOA5, APOA1, LIPE, LIPA, DGAT1, APOA4, PNPLA4, PLB1, LIPC, CES1, LIPG, CPT2, P4HB, CEL,
LIPF, MOGAT3, PNLIPRP2, MTTP, PNLIPRP1, APOB, DGAT2, MGLL, APOE

Link: http://www.hmdb.ca/metabolites/HMDB51291
